# protein localization to cytoskeleton (GO:0044380)

Organism: Homo sapiens
Source: miEAA, GO Annotations indirect mature

microRNAs (48):
hsa-miR-4786-3p, hsa-miR-124-3p, hsa-miR-149-3p, hsa-miR-6883-5p, hsa-miR-3123, hsa-miR-5196-5p, hsa-miR-6785-5p, hsa-miR-324-5p, hsa-miR-3915, hsa-miR-9500, hsa-miR-3937, hsa-miR-6825-5p, hsa-miR-3150b-3p, hsa-miR-4784, hsa-miR-769-5p, hsa-miR-663a, hsa-miR-4434, hsa-miR-5703, hsa-miR-423-5p, hsa-miR-1908-5p, hsa-miR-6870-5p, hsa-miR-4747-5p, hsa-miR-3919, hsa-miR-6770-5p, hsa-miR-3928-3p,
hsa-miR-6795-5p, hsa-miR-6797-5p, hsa-miR-5698, hsa-miR-4533, hsa-miR-6891-5p, hsa-miR-7843-3p, hsa-miR-6787-5p, hsa-miR-139-3p, hsa-miR-1249-5p, hsa-miR-7160-3p, hsa-miR-7111-5p, hsa-miR-4516, hsa-miR-5582-5p, hsa-miR-3175, hsa-miR-4728-5p, hsa-miR-1827, hsa-miR-3173-3p, hsa-miR-3154, hsa-miR-4723-5p, hsa-miR-765, hsa-miR-6887-5p, hsa-miR-1304-5p, hsa-miR-483-5p
